Cell type: leaf mesophyll, leaf (part 4 of 4)
Species: Oryza sativa
Database: Plant Cell Marker DataBase
Plant Ontology: PO:0005645
Tissue: leaf

Markers, scrna-seq evidence, continued:
LOC_Os02g11740, LOC_Os02g02860, LOC_Os04g54430, LOC_Os01g70470, LOC_Os08g42750, LOC_Os07g29360, LOC_Os07g04690, LOC_Os09g38910, LOC_Os06g40940, LOC_Os08g35860, LOC_Os08g32100, LOC_Os03g61990, LOC_Os12g07810, LOC_Os08g03450, LOC_Os01g64370, LOC_Os06g32990, LOC_Os01g12440, LOC_Os01g53220, LOC_Os03g58410, LOC_Os03g14370, LOC_Os02g16500, LOC_Os08g27010, LOC_Os01g74580, LOC_Os07g47990, LOC_Os03g36279,
LOC_Os09g36670, LOC_Os02g35130, LOC_Os02g50130, LOC_Os01g49026, LOC_Os12g10784, LOC_Os01g40710, LOC_Os08g08090, LOC_Os12g21798, LOC_Os02g41820, LOC_Os01g54890, LOC_Os10g21388, LOC_Os11g24610, LOC_Os05g46950, LOC_Os02g10720, LOC_Os03g04590, LOC_Os05g50570, LOC_Os01g69950, LOC_Os03g58730, LOC_Os11g35420, LOC_Os04g33240, LOC_Os08g31860, LOC_Os04g54630, LOC_Os09g36619, LOC_Os02g07910, LOC_Os06g31100,
LOC_Os05g46250, LOC_Os07g11060, LOC_Os06g48770, LOC_Os01g41120, LOC_Os07g36590, LOC_Os01g54960, LOC_Os04g55159, LOC_Os06g43130, LOC_Os08g29780, LOC_Os10g37690, LOC_Os06g11240, LOC_Os03g16230, LOC_Os04g58920, LOC_Os02g33180, LOC_Os10g35390, LOC_Os01g16100, LOC_Os06g50040, LOC_Os12g43950, LOC_Os06g04870, LOC_Os06g43600, LOC_Os10g33420, LOC_Os09g20630, LOC_Os10g26700, LOC_Os12g02730, LOC_Os04g43690,
LOC_Os09g25290, LOC_Os09g28019, LOC_Os02g10070, LOC_Os02g02410, LOC_Os12g08130, LOC_Os01g57770, LOC_Os05g48680, LOC_Os08g38780, LOC_Os03g52340, LOC_Os01g05080, LOC_Os05g49650, LOC_Os07g48570, LOC_Os04g32650, LOC_Os07g35380, LOC_Os12g01740, LOC_Os06g05380, LOC_Os01g27990, LOC_Os01g09430, LOC_Os11g05290, LOC_Os10g31000, LOC_Os06g09600, LOC_Os01g66200, LOC_Os05g38350, LOC_Os01g13930, LOC_Os01g04950,
LOC_Os03g63760, LOC_Os07g29410, LOC_Os05g47730, LOC_Os06g46980, LOC_Os06g02380, LOC_Os06g34790, LOC_Os01g57073, LOC_Os01g43460, LOC_Os03g14980, LOC_Os02g47570, LOC_Os05g45730, LOC_Os08g10290, LOC_Os04g35560, LOC_Os12g18110, LOC_Os12g07050, LOC_Os01g72710, LOC_Os02g55300, LOC_Os10g10080, LOC_Os03g22830, LOC_Os03g50355, LOC_Os10g42190, LOC_Os03g23010, LOC_Os04g01950, LOC_Os03g60380, LOC_Os04g49954,
LOC_Os02g52180, LOC_Os05g01760, LOC_Os02g46260, LOC_Os06g47544, LOC_Os04g44470, LOC_Os06g14324, LOC_Os02g32370, LOC_Os05g51540, LOC_Os02g10510, LOC_Os03g18680, LOC_Os03g04710, LOC_Os07g41600, LOC_Os07g12110, LOC_Os05g14860, LOC_Os10g06540, LOC_Os03g50290, LOC_Os05g48900, LOC_Os02g45000, LOC_Os09g10760, LOC_Os10g36260, LOC_Os01g58150, LOC_Os09g30360, LOC_Os03g10650, LOC_Os03g08710, LOC_Os02g56040,
LOC_Os04g47690, LOC_Os04g05080, LOC_Os01g68840, LOC_Os06g06470, LOC_Os02g56460, LOC_Os01g44210, LOC_Os08g42920, LOC_Os06g30640, LOC_Os02g51370, LOC_Os03g48140, LOC_Os07g42370, LOC_Os01g10610, LOC_Os01g42470, LOC_Os12g42980, LOC_Os04g27096, LOC_Os09g21250, LOC_Os08g02080, LOC_Os02g39300, LOC_Os03g17470, LOC_Os04g50890, LOC_Os05g03760, LOC_Os06g14470, LOC_Os01g16940, LOC_Os03g63940, LOC_Os09g36350,
LOC_Os05g51480, LOC_Os02g50850, LOC_Os06g15760, LOC_Os02g56030, LOC_Os03g15050, LOC_Os07g01660, LOC_Os03g27480, LOC_Os03g22950, LOC_Os12g26880, LOC_Os08g37320, LOC_Os01g56890, LOC_Os06g14780, LOC_Os03g61710, LOC_Os06g16290, LOC_Os09g22440, LOC_Os04g55970, LOC_Os06g12600, LOC_Os02g30320, LOC_Os08g03420, LOC_Os01g40650, LOC_Os05g03140, LOC_Os08g44290, LOC_Os01g04190, LOC_Os12g28015, LOC_Os01g32780,
LOC_Os01g45720, LOC_Os05g49020, LOC_Os05g39070, LOC_Os03g10300, LOC_Os05g33360, LOC_Os05g08820, LOC_Os09g29690, LOC_Os08g04130, LOC_Os02g53180, LOC_Os07g09800, LOC_Os10g37280, LOC_Os02g41904, LOC_Os01g10840, LOC_Os12g07020, LOC_Os10g18340, LOC_Os07g32380, LOC_Os01g11520, LOC_Os04g59190, LOC_Os02g37030, LOC_Os06g10020, LOC_Os02g52560, LOC_Os03g38740, LOC_Os06g22660, LOC_Os05g45410, LOC_Os03g20860,
LOC_Os05g34710, LOC_Os02g13130, LOC_Os07g39470, LOC_Os05g34770, LOC_Os01g64310, LOC_Os03g40920, LOC_Os06g45570, LOC_Os04g37730, LOC_Os11g48040, LOC_Os06g48240, LOC_Os10g25780, LOC_Os03g30130, LOC_Os05g49270, LOC_Os04g30760, LOC_Os09g29370, LOC_Os09g25040, LOC_Os01g12810, LOC_Os11g01420, LOC_Os03g19270, LOC_Os03g18740, LOC_Os04g10060, LOC_Os09g20090, LOC_Os03g20100, LOC_Os08g16570, LOC_Os01g48770,
LOC_Os03g11590, LOC_Os07g39810, LOC_Os07g46830, LOC_Os06g20960, LOC_Os08g02180, LOC_Os09g10274, LOC_Os04g38885, LOC_Os08g33150, LOC_Os01g53680, LOC_Os01g07070, LOC_Os07g12340, LOC_Os03g12810, LOC_Os03g20090, LOC_Os01g34190, LOC_Os07g46510, LOC_Os09g08390, LOC_Os03g52880, LOC_Os02g43830, LOC_Os11g01380, LOC_Os06g07140, LOC_Os06g47350, LOC_Os10g35810, LOC_Os04g51610, LOC_Os11g33120, LOC_Os09g36450,
LOC_Os03g55090, LOC_Os03g21490, LOC_Os02g52270, LOC_Os02g38820, LOC_Os01g73880, LOC_Os01g48960, LOC_Os10g26690, LOC_Os02g41670, LOC_Os02g58560, LOC_Os08g04450, LOC_Os09g09320, LOC_Os08g04800, LOC_Os01g04100, LOC_Os02g07240, LOC_Os02g53060, LOC_Os01g36070, LOC_Os03g62090, LOC_Os03g09290, LOC_Os02g21300, LOC_Os01g22500, LOC_Os02g39710, LOC_Os08g03350, LOC_Os04g58730, LOC_Os05g09740, LOC_Os01g62244,
LOC_Os11g06750, LOC_Os07g47670, LOC_Os03g05980, LOC_Os07g27810, LOC_Os01g04360, LOC_Os03g02590, LOC_Os01g67120, LOC_Os05g34220, LOC_Os04g54830, LOC_Os02g56014, LOC_Os02g37060, LOC_Os02g17640, LOC_Os05g23700, LOC_Os04g33900, LOC_Os07g47110, LOC_Os03g02420, LOC_Os11g27799, LOC_Os12g43880, LOC_Os01g69990, LOC_Os12g32250, LOC_Os06g07540, LOC_Os03g16050, LOC_Os01g38510, LOC_Os03g06570, LOC_Os12g42060,
LOC_Os04g59560, LOC_Os10g05990, LOC_Os03g22820, LOC_Os01g74490, LOC_Os03g62230, LOC_Os01g01970, LOC_Os06g34120, LOC_Os01g58140, LOC_Os01g10580, LOC_Os05g02760, LOC_Os09g31080, LOC_Os11g08210, LOC_Os04g42910, LOC_Os06g49890, LOC_Os11g11390, LOC_Os03g09045, LOC_Os04g59140, LOC_Os08g33120, LOC_Os01g58010, LOC_Os12g14070, LOC_Os06g48320, LOC_Os05g37390, LOC_Os02g51290, LOC_Os06g05550, LOC_Os05g27730,
LOC_Os12g04160, LOC_Os03g12238, LOC_Os06g23684, LOC_Os04g25740, LOC_Os01g01450, LOC_Os09g39500, LOC_Os04g16680, LOC_Os01g61580, LOC_Os07g12830, LOC_Os02g44940, LOC_Os06g36180, LOC_Os08g44210, LOC_Os11g47500, LOC_Os01g02010, LOC_Os06g35410, LOC_Os05g05780, LOC_Os02g07040, LOC_Os02g57924, LOC_Os04g38410, LOC_Os03g18570, LOC_Os05g01270, LOC_Os03g03370, LOC_Os09g39390, LOC_Os02g03890, LOC_Os12g36880,
LOC_Os05g15230, LOC_Os05g02070, LOC_Os09g15480, LOC_Os12g40340, LOC_Os10g42540, LOC_Os01g61510, LOC_Os02g09470, LOC_Os12g05830, LOC_Os02g48480, LOC_Os09g33930, LOC_Os02g16540, LOC_Os04g23580, LOC_Os08g08840, LOC_Os04g44910, LOC_Os01g53420, LOC_Os09g17620, LOC_Os02g52290, LOC_Os06g04240, LOC_Os03g04020, LOC_Os04g35840, LOC_Os01g60860, LOC_Os06g47940, LOC_Os01g06290, LOC_Os02g47840, LOC_Os10g36350,
LOC_Os08g44680, LOC_Os02g32160, LOC_Os11g13880, LOC_Os06g51470, LOC_Os05g33850, LOC_Os01g25065, LOC_Os03g24184, LOC_Os05g29974, LOC_Os08g13430, LOC_Os01g02870, LOC_Os07g46340, LOC_Os08g42850, LOC_Os01g65380, LOC_Os07g48430, LOC_Os11g05110, LOC_Os10g38189, LOC_Os05g43790, LOC_Os04g56470, LOC_Os05g02200, LOC_Os03g53930, LOC_Os04g57340, LOC_Os04g53170, LOC_Os08g27840, LOC_Os07g36080, LOC_Os02g51670,
LOC_Os06g19750, LOC_Os09g35960, LOC_Os04g15690, LOC_Os01g53900, LOC_Os11g16550, LOC_Os03g31400, LOC_Os02g51410, LOC_Os07g15490, LOC_Os02g46473, LOC_Os05g41030, LOC_Os07g01310, LOC_Os04g57320, LOC_Os06g45440, LOC_Os01g03680, LOC_Os08g02860, LOC_Os03g48950, LOC_Os05g07640, LOC_Os03g52840, LOC_Os11g03910, LOC_Os07g30970, LOC_Os03g17520, LOC_Os09g04680, LOC_Os03g49620, LOC_Os03g58240, LOC_Os03g17490,
LOC_Os04g56309, LOC_Os03g28420, LOC_Os09g29130, LOC_Os01g26920, LOC_Os02g09510, LOC_Os05g37120, LOC_Os05g43040, LOC_Os09g39740, LOC_Os04g46130, LOC_Os09g27040, LOC_Os06g38660, LOC_Os12g12260, LOC_Os12g33962, LOC_Os01g43480, LOC_Os10g27060, LOC_Os03g03450, LOC_Os06g37000, LOC_Os10g35020, LOC_Os07g36544, LOC_Os12g09640, LOC_Os01g26970, LOC_Os02g20940, LOC_Os03g18530, LOC_Os01g08350, LOC_Os06g50070,
LOC_Os09g37976, LOC_Os07g39620, LOC_Os04g56530, LOC_Os06g38960, LOC_Os07g26940, LOC_Os03g22120, LOC_Os06g13080, LOC_Os11g03970, LOC_Os02g42690, LOC_Os10g05730, LOC_Os01g57240, LOC_Os06g35030, LOC_Os01g65690, LOC_Os07g42250, LOC_Os03g08580, LOC_Os06g36400, LOC_Os04g46390, LOC_Os02g57250, LOC_Os04g51950, LOC_Os11g43510, LOC_Os02g35090, LOC_Os03g32314, LOC_Os11g41820, LOC_Os01g59080, LOC_Os03g55350,
LOC_Os07g29420, LOC_Os06g21470, LOC_Os01g16350, LOC_Os01g66360, LOC_Os02g33060, LOC_Os10g21266, LOC_Os01g72900, LOC_Os07g48244, LOC_Os01g58290, LOC_Os02g45460, LOC_Os02g51640, LOC_Os10g23820, LOC_Os04g18090, LOC_Os02g07840, LOC_Os05g48980, LOC_Os05g33880, LOC_Os05g03820, LOC_Os05g48855, LOC_Os07g23640, LOC_Os05g16054, LOC_Os01g01080, LOC_Os10g41490, LOC_Os02g41650, LOC_Os09g09480, LOC_Os01g56220,
LOC_Os01g64730, LOC_Os06g50420, LOC_Os07g06750, LOC_Os03g10640, LOC_Os01g62380, LOC_Os10g32760, LOC_Os06g48040, LOC_Os04g20590, LOC_Os01g58790, LOC_Os05g04530, LOC_Os02g29340, LOC_Os09g36040, LOC_Os05g37250, LOC_Os02g39950, LOC_Os09g07820, LOC_Os05g35340, LOC_Os07g34589, LOC_Os09g35810, LOC_Os01g41660, LOC_Os02g32980, LOC_Os01g04450, LOC_Os01g21590, LOC_Os02g51140, LOC_Os03g44620, LOC_Os05g32630,
LOC_Os02g43360, LOC_Os08g40140, LOC_Os04g40880, LOC_Os01g38580, LOC_Os05g43252, LOC_Os02g07260, LOC_Os12g37430, LOC_Os10g33670, LOC_Os08g34240, LOC_Os07g47460, LOC_Os05g05290, LOC_Os07g40450, LOC_Os11g04990, LOC_Os04g24410, LOC_Os01g52490, LOC_Os06g35520, LOC_Os05g33010, LOC_Os03g25330, LOC_Os09g36440, LOC_Os08g42400, LOC_Os10g37660, LOC_Os12g07490, LOC_Os08g10500, LOC_Os05g38550, LOC_Os05g48310,
LOC_Os02g21280, LOC_Os03g21370, LOC_Os01g61230, LOC_Os02g35770, LOC_Os01g64860, LOC_Os06g37140, LOC_Os09g27690, LOC_Os07g31130, LOC_Os11g01890, LOC_Os07g37110, LOC_Os02g30630, LOC_Os07g46750, LOC_Os07g36470, LOC_Os03g40930, LOC_Os06g10670, LOC_Os05g41210, LOC_Os03g08500, LOC_Os05g11910, LOC_Os07g09330, LOC_Os05g44060, LOC_Os02g44630, LOC_Os12g40520, LOC_Os05g44600, LOC_Os06g50930, LOC_Os05g09400,
LOC_Os04g34970, LOC_Os06g03514, LOC_Os01g48810, LOC_Os06g16270, LOC_Os12g38310, LOC_Os03g10510, LOC_Os08g40510, LOC_Os01g40580, LOC_Os01g04814, LOC_Os02g57350, LOC_Os06g14240, LOC_Os08g45030, LOC_Os09g04160, LOC_Os04g39380, LOC_Os01g37750, LOC_Os02g18380, LOC_Os12g31780, LOC_Os04g56520, LOC_Os10g36480, LOC_Os02g31867, LOC_Os01g41990, LOC_Os05g04000, LOC_Os01g71050, LOC_Os01g21440, LOC_Os09g19920,
LOC_Os03g61200, LOC_Os03g06630, LOC_Os03g04169, LOC_Os05g30940, LOC_Os02g09600, LOC_Os03g11960, LOC_Os04g54240, LOC_Os02g20394, LOC_Os02g49800, LOC_Os11g05530, LOC_Os03g16860, LOC_Os06g06290, LOC_Os01g37810, LOC_Os04g37880, LOC_Os05g51630, LOC_Os09g02770, LOC_Os03g22900, LOC_Os03g52860, LOC_Os10g31040, LOC_Os04g54310, LOC_Os04g28010, LOC_Os02g50040, LOC_Os02g35860, LOC_Os01g72530, LOC_Os01g16430,
LOC_Os03g47034, LOC_Os02g13650, LOC_Os02g46480, LOC_Os04g31610, LOC_Os09g03620, LOC_Os03g01210, LOC_Os02g16880, LOC_Os02g36340, LOC_Os03g36650, LOC_Os05g46720, LOC_Os03g52170, LOC_Os05g33390, LOC_Os07g44004, LOC_Os12g05650, LOC_Os05g43840, LOC_Os02g54600, LOC_Os02g15560, LOC_Os01g73450, LOC_Os01g70160, LOC_Os08g02410, LOC_Os07g38290, LOC_Os05g50930, LOC_Os08g45140, LOC_Os01g45274, LOC_Os06g23870,
LOC_Os06g45280, LOC_Os08g24760, LOC_Os06g13940, LOC_Os10g37830, LOC_Os03g02260, LOC_Os03g09900, LOC_Os03g25750, LOC_Os08g39300, LOC_Os03g02080, LOC_Os05g39250, LOC_Os04g42880, LOC_Os03g60880, LOC_Os01g54370, LOC_Os01g04800, LOC_Os04g58890, LOC_Os07g22950, LOC_Os02g42700, LOC_Os04g02820, LOC_Os05g01950, LOC_Os03g20170, LOC_Os01g01660, LOC_Os04g43200, LOC_Os02g34560, LOC_Os02g06700, LOC_Os04g05010,
LOC_Os06g13830, LOC_Os09g38670, LOC_Os04g39700, LOC_Os12g01390, LOC_Os06g03520, LOC_Os11g37080, LOC_Os10g21196, LOC_Os05g10570, LOC_Os09g38040, LOC_Os01g28970, LOC_Os09g05020, LOC_Os01g21180, LOC_Os04g57650, LOC_Os04g46160, LOC_Os11g36190, LOC_Os01g54730, LOC_Os02g50230, LOC_Os08g01390, LOC_Os01g62870, LOC_Os10g32520, LOC_Os03g02685, LOC_Os05g12680, LOC_Os01g58380, LOC_Os06g05000, LOC_Os03g19240,
LOC_Os03g44636, LOC_Os08g33380, LOC_Os02g05980, LOC_Os03g61260, LOC_Os06g47650, LOC_Os04g53930, LOC_Os01g67000, LOC_Os06g10760, LOC_Os08g04390, LOC_Os01g09246, LOC_Os04g16732, LOC_Os07g05870, LOC_Os08g40790, LOC_Os03g63770, LOC_Os02g36974, LOC_Os11g05552, LOC_Os02g39970, LOC_Os02g47620, LOC_Os04g45610, LOC_Os12g36870, LOC_Os08g03520, LOC_Os02g51080, LOC_Os01g05830, LOC_Os09g20460, LOC_Os01g49190,
LOC_Os03g54910, LOC_Os05g22970, LOC_Os09g31360, LOC_Os02g58790, LOC_Os01g01302, LOC_Os09g07350, LOC_Os11g04210, LOC_Os12g04290, LOC_Os01g41240, LOC_Os02g52300, LOC_Os05g23620, LOC_Os07g10840, LOC_Os04g38750, LOC_Os11g05240, LOC_Os01g53000, LOC_Os01g16890, LOC_Os06g39240, LOC_Os02g19140, LOC_Os01g04330, LOC_Os09g17740, LOC_Os12g17430, LOC_Os12g38110, LOC_Os06g08080, LOC_Os05g39050, LOC_Os08g10070,
LOC_Os01g17020, LOC_Os06g40080, LOC_Os11g41140, LOC_Os12g40570, LOC_Os05g32370, LOC_Os01g03690, LOC_Os01g42520, LOC_Os05g46830, LOC_Os10g34710, LOC_Os05g48800, LOC_Os08g17160, LOC_Os07g39220, LOC_Os02g11859, LOC_Os01g54540, LOC_Os10g20510, LOC_Os03g57310, LOC_Os05g41550, LOC_Os03g08460, LOC_Os07g36170, LOC_Os07g38110, LOC_Os05g07120, LOC_Os03g08320, LOC_Os03g16210, LOC_Os05g09440, LOC_Os05g48270,
LOC_Os07g31270, LOC_Os03g37970, LOC_Os04g32790, LOC_Os01g24030, LOC_Os06g03920, LOC_Os02g02900, LOC_Os01g62060, LOC_Os07g01990, LOC_Os02g45420, LOC_Os01g72610, LOC_Os05g49180, LOC_Os08g29660, LOC_Os03g05830, LOC_Os01g37832, LOC_Os01g52530, LOC_Os09g29510, LOC_Os01g49380, LOC_Os10g22050, LOC_Os01g61080, LOC_Os09g15820, LOC_Os02g35910, LOC_Os12g36060, LOC_Os01g69270, LOC_Os05g29050, LOC_Os05g02020,
LOC_Os08g43470, LOC_Os03g50850, LOC_Os03g13730, LOC_Os03g05910, LOC_Os02g50620, LOC_Os04g45520, LOC_Os03g27770, LOC_Os04g43824, LOC_Os07g02710, LOC_Os05g39720, LOC_Os02g55420, LOC_Os09g29080, LOC_Os05g48422, LOC_Os06g01500, LOC_Os04g33940, LOC_Os09g30350, LOC_Os04g45980, LOC_Os02g37180, LOC_Os01g56810, LOC_Os05g01490, LOC_Os03g57500, LOC_Os05g38230, LOC_Os02g32840, LOC_Os08g40250, LOC_Os04g52020,
LOC_Os01g58024, LOC_Os01g62820, LOC_Os03g44420, LOC_Os08g40500, LOC_Os08g37790, LOC_Os02g41800, LOC_Os01g54870, LOC_Os02g01030, LOC_Os03g57870, LOC_Os01g51360, LOC_Os01g05670, LOC_Os03g50870, LOC_Os03g62180, LOC_Os07g44180, LOC_Os06g46500, LOC_Os05g38264, LOC_Os09g34000, LOC_Os04g27860, LOC_Os07g07470, LOC_Os02g20170, LOC_Os08g41300, LOC_Os01g40760, LOC_Os09g35790, LOC_Os05g50180, LOC_Os03g22790,
LOC_Os08g06344, LOC_Os06g14740, LOC_Os03g59060, LOC_Os03g55720, LOC_Os03g12510, LOC_Os01g04750, LOC_Os02g37480, LOC_Os03g63090, LOC_Os09g33500, LOC_Os07g41694, LOC_Os03g14730, LOC_Os01g04600, LOC_Os07g37850, LOC_Os04g45280, LOC_Os05g01380, LOC_Os06g27560, LOC_Os01g39000, LOC_Os09g38030, LOC_Os05g45300, LOC_Os08g40100, LOC_Os04g45090, LOC_Os11g13850, LOC_Os09g31454, LOC_Os07g22504, LOC_Os07g39210,
LOC_Os06g12230, LOC_Os07g31300, LOC_Os06g04460, LOC_Os02g38240, LOC_Os11g10510, LOC_Os03g60580, LOC_Os01g08760, LOC_Os09g07460, LOC_Os11g47510, LOC_Os07g10250, LOC_Os03g37490, LOC_Os06g39140, LOC_Os10g39680, LOC_Os05g39930, LOC_Os05g37130, LOC_Os03g58850, LOC_Os01g64650, LOC_Os02g10220, LOC_Os01g35050, LOC_Os01g46370, LOC_Os03g45850, LOC_Os01g57100, LOC_Os10g40480, LOC_Os09g10750, LOC_Os02g16809,
LOC_Os08g36970, LOC_Os01g42820, LOC_Os03g08834, LOC_Os09g31260, LOC_Os02g58550, LOC_Os02g26670, LOC_Os01g73770, LOC_Os01g53430, LOC_Os10g29470, LOC_Os01g14980, LOC_Os05g41370, LOC_Os05g11710, LOC_Os03g41200, LOC_Os03g03180, LOC_Os03g29180, LOC_Os01g72100, LOC_Os02g37254, LOC_Os03g12720, LOC_Os09g15420, LOC_Os01g41710, LOC_Os01g64100, LOC_Os07g31690, LOC_Os01g08510, LOC_Os03g05160, LOC_Os04g49940,
LOC_Os05g04850, LOC_Os01g61990, LOC_Os06g14620, LOC_Os12g03420, LOC_Os01g70770, LOC_Os03g50810, LOC_Os01g04590, LOC_Os11g34940, LOC_Os12g07030, LOC_Os12g29670, LOC_Os03g09840, LOC_Os02g02730, LOC_Os07g37320, LOC_Os02g10810, LOC_Os06g48160, LOC_Os03g63140, LOC_Os08g06070, LOC_Os02g48870, LOC_Os03g39110, LOC_Os04g53310, LOC_Os06g43850, LOC_Os05g46890, LOC_Os01g66270, LOC_Os08g06110, LOC_Os05g11900,
LOC_Os10g33130, LOC_Os09g33790, LOC_Os03g47280, LOC_Os06g05420, LOC_Os09g38110, LOC_Os01g53810, LOC_Os03g63950, LOC_Os07g07440, LOC_Os03g20120, LOC_Os04g56100, LOC_Os01g11460, LOC_Os01g32790, LOC_Os09g35730, LOC_Os03g18490, LOC_Os06g29804, LOC_Os03g55310, LOC_Os03g57420, LOC_Os05g19970, LOC_Os06g10430, LOC_Os04g48270, LOC_Os06g51270, LOC_Os01g24070, LOC_Os09g30340, LOC_Os02g54510, LOC_Os11g31900,
LOC_Os01g67480, LOC_Os03g48626, LOC_Os01g24710, LOC_Os01g57960, LOC_Os07g43730, LOC_Os06g05080, LOC_Os06g51050, LOC_Os08g04460, LOC_Os09g20579, LOC_Os08g12820, LOC_Os02g43170, LOC_Os05g04510, LOC_Os01g48444, LOC_Os05g31140, LOC_Os02g26810, LOC_Os03g46490, LOC_Os03g08480, LOC_Os02g35170, LOC_Os06g02144, LOC_Os02g13260, LOC_Os01g05090, LOC_Os03g04440, LOC_Os05g25390, LOC_Os06g23440, LOC_Os06g49430,
LOC_Os04g53230, LOC_Os07g43360, LOC_Os05g33260, LOC_Os11g25780, LOC_Os03g45400, LOC_Os02g07160, LOC_Os08g37490, LOC_Os06g10210, LOC_Os05g06310, LOC_Os05g27790, LOC_Os11g40510, LOC_Os01g73234, LOC_Os01g73530, LOC_Os05g38640, LOC_Os03g02330, LOC_Os10g36690, LOC_Os03g52310, LOC_Os01g73310, LOC_Os08g40150, LOC_Os04g49748, LOC_Os10g40780, LOC_Os03g45920, LOC_Os01g73500, LOC_Os05g26954, LOC_Os11g28480,
LOC_Os02g15230, LOC_Os11g47520, LOC_Os01g03750, LOC_Os03g14530, LOC_Os08g10608, LOC_Os02g32140, LOC_Os03g51200, LOC_Os08g13690, LOC_Os02g13100, LOC_Os06g08400, LOC_Os05g10560, LOC_Os05g34210, LOC_Os01g52594, LOC_Os06g08564, LOC_Os08g02630, LOC_Os06g37180, LOC_Os07g48510, LOC_Os09g37006, LOC_Os08g05830, LOC_Os03g22960, LOC_Os10g05130, LOC_Os09g34140, LOC_Os08g42450, LOC_Os09g37100, LOC_Os01g15010,
LOC_Os06g10810, LOC_Os01g38980, LOC_Os03g50960, LOC_Os11g41875, LOC_Os09g02700, LOC_Os09g06719, LOC_Os04g55860, LOC_Os09g26880, LOC_Os04g49460, LOC_Os07g09150, LOC_Os11g10290, LOC_Os06g50030, LOC_Os06g22690, LOC_Os12g38150, LOC_Os12g32580, LOC_Os11g47760, LOC_Os05g25850, LOC_Os07g39350, LOC_Os03g49440, LOC_Os03g60920, LOC_Os07g47780, LOC_Os06g41840, LOC_Os05g33210, LOC_Os02g08380, LOC_Os09g21370,
LOC_Os04g32020, LOC_Os02g33710, LOC_Os03g20640, LOC_Os08g41280, LOC_Os03g61760, LOC_Os10g39780, LOC_Os05g45100, LOC_Os04g33780, LOC_Os03g26820, LOC_Os09g32510, LOC_Os02g02520, LOC_Os09g34060, LOC_Os01g01369, LOC_Os05g47980, LOC_Os06g50950, LOC_Os11g05380, LOC_Os10g26850, LOC_Os12g12115, LOC_Os03g28389, LOC_Os06g40450, LOC_Os10g41420, LOC_Os11g47580, LOC_Os03g03390, LOC_Os01g69080, LOC_Os01g38530,
LOC_Os06g09930, LOC_Os09g15330, LOC_Os03g15930, LOC_Os04g23820, LOC_Os06g10100, LOC_Os03g57450, LOC_Os03g08000, LOC_Os10g34840, LOC_Os01g47780, LOC_Os08g36140, LOC_Os11g29290, LOC_Os07g29794, LOC_Os04g51660, LOC_Os01g61410, LOC_Os06g04220, LOC_Os06g06510, LOC_Os01g62790, LOC_Os10g42860, LOC_Os06g48680, LOC_Os05g33140, LOC_Os08g37720, LOC_Os06g12790, LOC_Os12g24490, LOC_Os11g38040, LOC_Os03g50040,
LOC_Os08g39810, LOC_Os03g46740, LOC_Os12g37360, LOC_Os02g15900, LOC_Os02g06584, LOC_Os06g47640, LOC_Os06g01210, LOC_Os08g44820, LOC_Os07g31340, LOC_Os02g36870, LOC_Os06g50230, LOC_Os09g32800, LOC_Os01g56880, LOC_Os06g45820, LOC_Os06g51029, LOC_Os03g15270, LOC_Os11g14544, LOC_Os03g58050, LOC_Os01g63800, LOC_Os08g33810, LOC_Os10g39920, LOC_Os12g11830, LOC_Os03g48480, LOC_Os02g14170, LOC_Os03g10620,
LOC_Os04g51180, LOC_Os07g48020, LOC_Os02g47410, LOC_Os01g50310, LOC_Os06g05020, LOC_Os01g12800, LOC_Os11g40410, LOC_Os04g54810, LOC_Os07g45400, LOC_Os10g38160, LOC_Os01g34390, LOC_Os06g11130, LOC_Os04g52850, LOC_Os05g50710, LOC_Os08g44380, LOC_Os03g05320, LOC_Os07g19530, LOC_Os01g61680, LOC_Os07g43390, LOC_Os10g01100, LOC_Os03g15460, LOC_Os10g06130, LOC_Os08g21840, LOC_Os02g45930, LOC_Os10g33170,
LOC_Os12g03740, LOC_Os02g45320, LOC_Os05g19370, LOC_Os01g68580, LOC_Os06g29810, LOC_Os11g20790, LOC_Os08g45220, LOC_Os10g29560, LOC_Os02g31080, LOC_Os05g14240, LOC_Os03g58580, LOC_Os07g48280, LOC_Os01g47760, LOC_Os04g30740, LOC_Os05g28740, LOC_Os10g39090, LOC_Os12g08260, LOC_Os01g14790, LOC_Os07g38130, LOC_Os08g39500, LOC_Os12g10730, LOC_Os08g27090, LOC_Os03g50030, LOC_Os02g39630, LOC_Os06g11170,
LOC_Os03g61150, LOC_Os02g48610, LOC_Os05g37150, LOC_Os04g54620, LOC_Os06g05180, LOC_Os11g03370, LOC_Os01g55370, LOC_Os05g51590, LOC_Os01g50450, LOC_Os09g30410, LOC_Os03g60240, LOC_Os08g02700, LOC_Os03g11460, LOC_Os03g12020, LOC_Os07g09630, LOC_Os03g18850, LOC_Os08g10400, LOC_Os03g45250, LOC_Os07g01950, LOC_Os07g47380, LOC_Os11g25454, LOC_Os08g33630, LOC_Os02g48720, LOC_Os08g01930, LOC_Os12g02200,
LOC_Os03g39020, LOC_Os01g70180, LOC_Os07g41230, LOC_Os08g01670, LOC_Os05g37950, LOC_Os06g36360, LOC_Os06g48200, LOC_Os05g35170, LOC_Os03g52390, LOC_Os04g56640, LOC_Os10g37340, LOC_Os03g19760, LOC_Os07g07990, LOC_Os01g13950, LOC_Os12g03810, LOC_Os01g12530, LOC_Os09g07570, LOC_Os02g53160, LOC_Os01g11590, LOC_Os01g68810, LOC_Os05g41620, LOC_Os07g07540, LOC_Os02g57670, LOC_Os09g39430, LOC_Os04g41040,
LOC_Os08g01290, LOC_Os10g26730, LOC_Os09g39650, LOC_Os01g63820, LOC_Os04g29920, LOC_Os06g07580, LOC_Os01g06640, LOC_Os11g04950, LOC_Os12g20310, LOC_Os03g55150, LOC_Os09g28180, LOC_Os02g45250, LOC_Os07g24190, LOC_Os03g58160, LOC_Os07g07060, LOC_Os07g08410, LOC_Os03g50530, LOC_Os03g61360, LOC_Os07g12510, LOC_Os02g24020, LOC_Os11g47550, LOC_Os01g57650, LOC_Os08g20570, LOC_Os05g49100, LOC_Os03g58204,
LOC_Os03g58150, LOC_Os05g29020, LOC_Os02g09460, LOC_Os03g59320, LOC_Os08g44930, LOC_Os04g57490, LOC_Os11g02080, LOC_Os02g52540, LOC_Os04g38450, LOC_Os03g44710, LOC_Os12g42090, LOC_Os09g36860, LOC_Os03g61740, LOC_Os08g43560, LOC_Os02g46030, LOC_Os08g29160, LOC_Os10g35630, LOC_Os01g59970, LOC_Os02g15750, LOC_Os03g08440, LOC_Os02g44090, LOC_Os07g36410, LOC_Os01g51030, LOC_Os11g38990, LOC_Os08g01370,
LOC_Os08g04230, LOC_Os06g04530, LOC_Os09g31040, LOC_Os03g09080, LOC_Os04g31950, LOC_Os03g22560, LOC_Os03g49270, LOC_Os05g45030, LOC_Os03g02640, LOC_Os02g36890, LOC_Os09g39670, LOC_Os07g25420, LOC_Os03g18580, LOC_Os05g10670, LOC_Os09g27960, LOC_Os02g49780, LOC_Os07g37350, LOC_Os05g32670, LOC_Os08g43580, LOC_Os12g20150, LOC_Os03g60250, LOC_Os05g02880, LOC_Os04g16740, LOC_Os12g44020, LOC_Os02g52210,
LOC_Os03g61920, LOC_Os01g43580, LOC_Os12g07310, LOC_Os01g37960, LOC_Os10g39220, LOC_Os05g29810, LOC_Os03g17140, LOC_Os04g16872, LOC_Os05g32320, LOC_Os04g46480, LOC_Os04g38610, LOC_Os07g41070, LOC_Os01g09560, LOC_Os04g52550, LOC_Os03g50490, LOC_Os12g14220, LOC_Os11g25860, LOC_Os01g32350, LOC_Os11g11890, LOC_Os03g26970, LOC_Os10g27220, LOC_Os01g56420, LOC_Os01g57570, LOC_Os10g42420, LOC_Os06g39708,
LOC_Os02g17850, LOC_Os05g49170, LOC_Os03g06240, LOC_Os02g37420, LOC_Os08g01890, LOC_Os04g51690, LOC_Os03g04890, LOC_Os03g17070, LOC_Os01g37480, LOC_Os04g49410, LOC_Os01g47420, LOC_Os11g46960, LOC_Os01g60040, LOC_Os02g55920, LOC_Os04g35180, LOC_Os01g22660, LOC_Os05g23393, LOC_Os06g04030, LOC_Os04g52780, LOC_Os03g12560, LOC_Os05g46500, LOC_Os05g51830, LOC_Os06g43860, LOC_Os08g39190, LOC_Os01g19130,
LOC_Os02g46610, LOC_Os01g62890, LOC_Os01g54100, LOC_Os05g39670, LOC_Os06g44370, LOC_Os04g47190, LOC_Os01g03914, LOC_Os09g36800, LOC_Os08g41100, LOC_Os07g37454, LOC_Os07g43310, LOC_Os08g35760, LOC_Os12g07710, LOC_Os04g01980, LOC_Os01g70980, LOC_Os04g38940, LOC_Os05g06780, LOC_Os02g56550, LOC_Os05g33960, LOC_Os05g50600, LOC_Os10g30850, LOC_Os11g26910, LOC_Os12g38610, LOC_Os01g58022, LOC_Os08g42420,
LOC_Os01g42950, LOC_Os06g06980, LOC_Os12g39420, LOC_Os03g44290, LOC_Os11g47610, LOC_Os12g06100, LOC_Os09g00999, LOC_Os12g19470, LOC_Os05g45830, LOC_Os06g36090, LOC_Os01g50810, LOC_Os04g01490, LOC_Os01g73200, LOC_Os10g25400, LOC_Os06g05400, LOC_Os04g39660, LOC_Os11g16924, LOC_Os03g49510, LOC_Os02g46650, LOC_Os01g61560, LOC_Os08g44280, LOC_Os07g40240, LOC_Os01g50960, LOC_Os05g34950, LOC_Os01g69120,
LOC_Os03g19510, LOC_Os04g50864, LOC_Os07g28400, LOC_Os01g43950, LOC_Os12g05770, LOC_Os04g45270, LOC_Os07g40630, LOC_Os12g10590, LOC_Os12g07580, LOC_Os02g06720, LOC_Os02g04120, LOC_Os02g20860, LOC_Os10g22330, LOC_Os03g43760, LOC_Os08g41810, LOC_Os02g17250, LOC_Os03g52400, LOC_Os07g12650, LOC_Os08g33210, LOC_Os08g43230, LOC_Os06g38190, LOC_Os07g42510, LOC_Os03g48920, LOC_Os02g14780, LOC_Os01g73300,
LOC_Os04g49370, LOC_Os02g07690, LOC_Os02g52960, LOC_Os01g42010, LOC_Os07g33660, LOC_Os02g44980, LOC_Os04g57380, LOC_Os03g21270, LOC_Os04g50204, LOC_Os04g01590, LOC_Os02g27480, LOC_Os02g34840, LOC_Os02g38210, LOC_Os01g42410, LOC_Os12g37850, LOC_Os03g21140, LOC_Os01g74190, LOC_Os05g46020, LOC_Os08g03370, LOC_Os01g18670, LOC_Os02g02600, LOC_Os12g32230, LOC_Os03g29770, LOC_Os08g44510, LOC_Os03g63270,
LOC_Os04g52670, LOC_Os03g49770, LOC_Os05g48160, LOC_Os01g03340, LOC_Os05g24684, LOC_Os10g21310, LOC_Os03g53900, LOC_Os03g04460, LOC_Os09g34150, LOC_Os07g13969, LOC_Os01g31220, LOC_Os03g09070, LOC_Os03g31300, LOC_Os05g25400, LOC_Os03g36790, LOC_Os12g42850, LOC_Os04g45910, LOC_Os03g62910, LOC_Os05g51450, LOC_Os11g26780, LOC_Os03g19220, LOC_Os09g19734, LOC_Os01g36950, LOC_Os05g09500, LOC_Os10g30300,
LOC_Os04g49690, LOC_Os10g41940, LOC_Os02g58220, LOC_Os09g21380, LOC_Os03g52910, LOC_Os06g15370, LOC_Os02g44520, LOC_Os11g07960, LOC_Os04g57370, LOC_Os05g37830, LOC_Os02g52550, LOC_Os06g35540, LOC_Os10g42090, LOC_Os03g57340, LOC_Os06g09910, LOC_Os04g54440, LOC_Os01g57740, LOC_Os08g38710, LOC_Os03g48540, LOC_Os03g12990, LOC_Os08g40919, LOC_Os04g57630, LOC_Os07g37250, LOC_Os08g39370, LOC_Os03g08330,
LOC_Os01g04930, LOC_Os05g49320, LOC_Os05g35460, LOC_Os02g18550, LOC_Os05g43310, LOC_Os12g33080, LOC_Os08g43480, LOC_Os04g44900, LOC_Os05g34050, LOC_Os01g61500, LOC_Os01g53294, LOC_Os08g32130, LOC_Os10g28360, LOC_Os01g69250, LOC_Os03g16140, LOC_Os01g32300, LOC_Os04g46980, LOC_Os04g52504, LOC_Os08g40110, LOC_Os01g04050, LOC_Os08g42410, LOC_Os03g60530, LOC_Os01g47570, LOC_Os07g35290, LOC_Os07g39870,
LOC_Os08g36920, LOC_Os03g07400, LOC_Os04g36040, LOC_Os07g04550, LOC_Os03g44500, LOC_Os08g39440, LOC_Os10g21418, LOC_Os03g05740, LOC_Os02g05630, LOC_Os05g33290, LOC_Os04g02830, LOC_Os03g15110, LOC_Os04g55670, LOC_Os10g38340, LOC_Os06g43630, LOC_Os02g44540, LOC_Os01g68650, LOC_Os10g31940, LOC_Os03g06480, LOC_Os12g30540, LOC_Os02g39730, LOC_Os04g02530, LOC_Os05g28480
